Disease: X-linked spinal muscular atrophy 2
Species: Mus musculus
Database: Alliance of Genome Resources disease annotations
Description: A spinal muscular atrophy characterized by neonatal onset of severe hypotonia, areflexia, and multiple congenital contractures associated with loss of anterior horn cells and infantile death that has material basis in hemizygous mutation in the UBA1 gene on chromosome Xp11.3.
Identifier: DOID:0111827
Synonyms: Amcx1; Arthrogryposis, X-Linked, Type I; distal AMC, X-linked; Distal Arthrogryposis Multiplex Congenita, X-Linked; infantile-onset X-linked spinal muscular atrophy; Smax2
Parent terms: is a distal arthrogryposis; is a X-linked recessive disease; is a spinal muscular atrophy
Evidence codes: IEA electronic annotation

Associated genes (1):
- Uba1 (ubiquitin-like modifier activating enzyme 1): implicated via orthology, IEA based on UBA1 (Hsa)
